Scomber scombrus: curated Gene Ontology annotations
Source: UniProt-GOA
Evidence codes: ISS sequence or structural similarity; TAS traceable author statement

mitochondrial inner membrane (cellular component, GO:0005743)
- mt-cyb (Cytochrome b): located in, ISS

nucleosome (cellular component, GO:0000786)
- P83265 (Sperm protamine alpha isoform 2): part of, TAS PMID:9530815
- P83264 (Sperm protamine alpha isoform 1): part of, TAS PMID:9530815

nucleus (cellular component, GO:0005634)
- P83265: located in, TAS PMID:9530815
- P83264: located in, TAS PMID:9530815

DNA binding (molecular function, GO:0003677)
- P83265: enables, TAS PMID:9530815
- P83264: enables, TAS PMID:9530815

calcium ion binding (molecular function, GO:0005509)
- pvalb (Parvalbumin beta): enables, ISS

mitotic chromosome condensation (biological process, GO:0007076)
- P83265: involved in, TAS PMID:9530815
- P83264: involved in, TAS PMID:9530815

nucleosome assembly (biological process, GO:0006334)
- P83265: involved in, TAS PMID:9530815
- P83264: involved in, TAS PMID:9530815

spermatogenesis (biological process, GO:0007283)
- P83265: involved in, TAS PMID:9530815
- P83264: involved in, TAS PMID:9530815
